glial cell proliferation (GO:0014009)
Mus musculus, miEAA, GO Annotations indirect mature

microRNAs (69):
- mmu-miR-539-5p
- mmu-miR-204-5p
- mmu-miR-706
- mmu-miR-758-3p
- mmu-miR-34b-5p
- mmu-miR-149-5p
- mmu-miR-22-3p
- mmu-miR-27a-3p
- mmu-miR-7b-5p
- mmu-miR-138-5p
- mmu-miR-155-5p
- mmu-miR-669a-3-3p
- mmu-miR-669o-3p
- mmu-miR-126a-5p
- mmu-miR-3968
- mmu-miR-452-3p
- mmu-miR-27b-3p
- mmu-miR-29b-1-5p
- mmu-miR-3098-5p
- mmu-miR-15a-5p
- mmu-miR-5107-5p
- mmu-miR-132-3p
- mmu-miR-340-5p
- mmu-miR-1948-3p
- mmu-miR-450b-3p
- mmu-miR-324-3p
- mmu-miR-1199-5p
- mmu-miR-223-3p
- mmu-miR-344e-3p
- mmu-miR-653-5p
- mmu-miR-130b-3p
- mmu-miR-143-3p
- mmu-miR-362-5p
- mmu-miR-541-5p
- mmu-miR-30e-5p
- mmu-miR-19b-3p
- mmu-miR-1192
- mmu-miR-495-3p
- mmu-miR-136-5p
- mmu-miR-712-5p
- mmu-miR-24-3p
- mmu-miR-669f-3p
- mmu-miR-130a-3p
- mmu-miR-5101
- mmu-miR-301a-3p
- mmu-miR-26a-5p
- mmu-miR-103-3p
- mmu-miR-669a-3p
- mmu-miR-3061-5p
- mmu-miR-327
- mmu-miR-128-3p
- mmu-miR-335-5p
- mmu-miR-410-3p
- mmu-miR-721
- mmu-miR-335-3p
- mmu-miR-3100-5p
- mmu-miR-124-3p
- mmu-miR-181a-5p
- mmu-miR-122-5p
- mmu-miR-590-3p
- mmu-miR-17-5p
- mmu-miR-145a-5p
- mmu-miR-301b-3p
- mmu-miR-673-5p
- mmu-miR-205-5p
- mmu-miR-186-5p
- mmu-miR-344d-3p
- mmu-miR-9-5p
- mmu-miR-137-3p
